# Colorectal Neoplasms, Hereditary Nonpolyposis

Organism: Homo sapiens
Source: Harmonizome dataset HuGE Navigator Gene-Phenotype Associations
Set type: phenotype
Association: gene-phenotype associations by automated GWAS curation
Measurement: genetic association by text-mining

Genes (97):
- GSTM1 (glutathione S-transferase mu 1)
- AKT1 (AKT serine/threonine kinase 1)
- EXO1 (exonuclease 1)
- CCND1 (cyclin D1)
- GUCY1A2 (guanylate cyclase 1 soluble subunit alpha 2)
- MAP2K7 (mitogen-activated protein kinase kinase 7)
- IL10 (interleukin 10)
- PCNA (proliferating cell nuclear antigen)
- EPHA3 (EPH receptor A3)
- GSTT1 (glutathione S-transferase theta 1)
- TGFBR2 (transforming growth factor beta receptor 2)
- CDKN2A (cyclin dependent kinase inhibitor 2A)
- EPHX1 (epoxide hydrolase 1)
- LIG4 (DNA ligase 4)
- POU2AF3 (POU class 2 homeobox associating factor 3)
- EPHB6 (EPH receptor B6)
- UNC5C (unc-5 netrin receptor C)
- BMPR1A (bone morphogenetic protein receptor type 1A)
- MLH3 (mutL homolog 3)
- SMAD4 (SMAD family member 4)
- IGF1 (insulin like growth factor 1)
- POLE (DNA polymerase epsilon, catalytic subunit)
- RAPGEF5 (Rap guanine nucleotide exchange factor 5)
- IL6 (interleukin 6)
- EDRF1 (erythroid differentiation regulatory factor 1)
- CTNNB1 (catenin beta 1)
- IL1B (interleukin 1 beta)
- MLH1 (mutL homolog 1)
- PLIN4 (perilipin 4)
- HFE (homeostatic iron regulator)
- MAX (MYC associated transcriptional regulator X)
- TP73 (tumor protein p73)
- MRC1 (mannose receptor C-type 1)
- MSH2 (mutS homolog 2)
- ADAMTSL3 (ADAMTS like 3)
- ATM (ATM serine/threonine kinase)
- MSH3 (mutS homolog 3)
- GALNT12 (polypeptide N-acetylgalactosaminyltransferase 12)
- CHEK1 (checkpoint kinase 1)
- KAT2A (lysine acetyltransferase 2A)
- PTEN (phosphatase and tensin homolog)
- XRCC2 (X-ray repair cross complementing 2)
- FBXW7 (F-box and WD repeat domain containing 7)
- CDKN2B (cyclin dependent kinase inhibitor 2B)
- CYP17A1 (cytochrome P450 family 17 subfamily A member 1)
- BRCA2 (BRCA2 DNA repair associated)
- TCF7L2 (transcription factor 7 like 2)
- MDM2 (MDM2 proto-oncogene)
- PMS2 (PMS1 homolog 2, mismatch repair system component)
- BRCA1 (BRCA1 DNA repair associated)
- RHPN2 (rhophilin Rho GTPase binding protein 2)
- TP53 (tumor protein p53)
- CFAP52 (cilia and flagella associated protein 52)
- MTHFR (methylenetetrahydrofolate reductase)
- TNN (tenascin N)
- CSMD3 (CUB and Sushi multiple domains 3)
- NAT1 (N-acetyltransferase 1)
- EPCAM (epithelial cell adhesion molecule)
- GREM1 (gremlin 1, DAN family BMP antagonist)
- MUTYH (mutY DNA glycosylase)
- RNASE1 (ribonuclease A family member 1, pancreatic)
- TNF (tumor necrosis factor)
- SMAD7 (SMAD family member 7)
- XRCC1 (X-ray repair cross complementing 1)
- IL1RN (interleukin 1 receptor antagonist)
- OGG1 (8-oxoguanine DNA glycosylase)
- MMRN1 (multimerin 1)
- STK11 (serine/threonine kinase 11)
- COMT (catechol-O-methyltransferase)
- OR51E1 (olfactory receptor family 51 subfamily E member 1)
- CDH1 (cadherin 1)
- PIK3CA (phosphatidylinositol-4,5-bisphosphate 3-kinase catalytic subunit alpha)
- IL4 (interleukin 4)
- NUDT1 (nudix hydrolase 1)
- MSH6 (mutS homolog 6)
- CYP1A1 (cytochrome P450 family 1 subfamily A member 1)
- SLC10A2 (solute carrier family 10 member 2)
- LAMA1 (laminin subunit alpha 1)
- ESR1 (estrogen receptor 1)
- BRAF (B-Raf proto-oncogene, serine/threonine kinase)
- POLD1 (DNA polymerase delta 1, catalytic subunit)
- IFNG (interferon gamma)
- KRAS (KRas proto-oncogene, GTPase)
- SMAD2 (SMAD family member 2)
- E2F2 (E2F transcription factor 2)
- AURKA (aurora kinase A)
- GSTP1 (glutathione S-transferase pi 1)
- CHEK2 (checkpoint kinase 2)
- NAV3 (neuron navigator 3)
- TERT (telomerase reverse transcriptase)
- ESR2 (estrogen receptor 2)
- EPHB2 (EPH receptor B2)
- APC (APC regulator of Wnt signaling pathway)
- NAT2 (N-acetyltransferase 2)
- NRAS (NRAS proto-oncogene, GTPase)
- DNMT3B (DNA methyltransferase 3 beta)
- XRCC3 (X-ray repair cross complementing 3)
